Laryngeal stenosis
Homo sapiens, Human Phenotype Ontology gene annotations

Stricture or narrowing of the larynx that may be associated with symptoms of respiratory difficulty depending on the degree of laryngeal narrowing.

Identifier: HP:0001602
Parent terms: is a Abnormal larynx morphology
Child terms with annotated genes: Laryngotracheal stenosis (5)

Genes with this phenotype in their diseases (17):
- LAMC2 (laminin subunit gamma 2): Severe generalized junctional epidermolysis bullosa (ORPHA:79404, occasional)
- MYMK (myomaker, myoblast fusion factor): Carey-Fineman-Ziter syndrome (ORPHA:1358, occasional)
- LTBP3 (latent transforming growth factor beta binding protein 3): Geleophysic dysplasia (ORPHA:2623, occasional)
- FRAS1 (Fraser extracellular matrix complex subunit 1): Fraser syndrome (ORPHA:2052, frequent); Fraser syndrome 1 (OMIM:219000, 2/2)
- LAMA3 (laminin subunit alpha 3): Severe generalized junctional epidermolysis bullosa (ORPHA:79404, occasional)
- ADAMTSL2 (ADAMTS like 2): Geleophysic dysplasia (ORPHA:2623, occasional)
- FLNB (filamin B): Atelosteogenesis type I (ORPHA:1190, occasional); atelosteogenesis type I (OMIM:108720)
- FERMT1 (FERM domain containing kindlin 1): Kindler epidermolysis bullosa (ORPHA:2908, occasional)
- LAMB3 (laminin subunit beta 3): Severe generalized junctional epidermolysis bullosa (ORPHA:79404, occasional)
- FREM2 (FRAS1 related extracellular matrix 2): Fraser syndrome (ORPHA:2052, frequent)
- KIF22 (kinesin family member 22): Spondyloepimetaphyseal dysplasia with joint laxity, leptodactylic type (ORPHA:93360, frequent)
- GRIP1 (glutamate receptor interacting protein 1): Fraser syndrome (ORPHA:2052, frequent)
- MIR140 (microRNA 140): spondyloepiphyseal dysplasia, nishimura type (OMIM:618618, 1/3)
- DDRGK1 (DDRGK domain containing 1): Spondyloepimetaphyseal dysplasia, Shohat type (ORPHA:93352, occasional)
- SLC26A2 (solute carrier family 26 member 2): Atelosteogenesis type II (ORPHA:56304, frequent)
- FBN1 (fibrillin 1): Geleophysic dysplasia (ORPHA:2623, occasional)
- MYMX (myomixer, myoblast fusion factor): Carey-Fineman-Ziter syndrome (ORPHA:1358, occasional)

Further genes annotated to more specific terms (2):
- EXTL3 (exostosin like glycosyltransferase 3)
- SMAD4 (SMAD family member 4)
